Organism: Mus musculus
Source: Gene Ontology annotations
Aspect: cellular component
Evidence codes: EXP inferred from experiment; IBA biological aspect of ancestor; IC inferred by curator; IDA direct assay; IEA electronic annotation; IEP expression pattern; ISO sequence orthology; ISS sequence or structural similarity; NAS non-traceable author statement

Genes annotated directly (38):
- Adcy8 (adenylate cyclase 8): located in, IDA PMID:17335981; IDA PMID:18448650
- Adora1 (adenosine A1 receptor): located in, ISO; IEA
- Adora2a (adenosine A2a receptor): located in, ISO; IEA
- App (amyloid beta precursor protein): is active in, IDA (part of brain) PMID:23815291; IEP (part of brain) PMID:23815291
- Arfgap3 (ARF GTPase activating protein 3): is active in, IDA (part of photoreceptor ribbon synapse) PMID:24719103
- Arhgap44 (Rho GTPase activating protein 44): is active in, IBA; ISO; IEA
- Brsk1 (BR serine/threonine kinase 1): located in, ISS; IEA; ISO
- Bsn (bassoon): located in, EXP PMID:12628168; EXP PMID:12628169; IDA (part of neuron; part of hippocampus) PMID:15935055; IDA (part of CNS neuron (sensu Vertebrata); part of cerebral cortex) PMID:21356198; 5 more
- Cacna1b (calcium channel, voltage-dependent, N type, alpha 1B subunit): is active in, IDA (part of hippocampal formation) PMID:25891347
- Cd200 (CD200 molecule): is active in, IDA PMID:27565350
- Dao (D-amino acid oxidase): located in, ISS; IEA; ISO
- Dgki (diacylglycerol kinase, iota): located in, ISO PMID:21119615
- Egflam (EGF-like, fibronectin type III and laminin G domains): located in, EXP PMID:18641643; IEA
- Erc1 (ELKS/RAB6-interacting/CAST family member 1): located in, EXP PMID:14723704; IEA; ISO
- Erc2 (ELKS/RAB6-interacting/CAST family member 2): located in, IEA; ISO
- Fzd3 (frizzled class receptor 3): colocalizes with, IDA PMID:18986540
- Gad1 (glutamate decarboxylase 1): is active in, IBA | located in, IDA (part of neuron; part of hippocampus pyramidal cell layer) PMID:12074840; IDA PMID:18165320; IDA PMID:23258346; ISO PMID:24613359
- Gper1 (G protein-coupled estrogen receptor 1): located in, ISS; ISO
- Grm3 (glutamate receptor, metabotropic 3): located in, NAS PMID:11591452
- Nufip1 (nuclear FMR1 interacting protein 1): located in, ISO; IEA
- Pclo (piccolo (presynaptic cytomatrix protein)): located in, EXP PMID:10508862; IEA; ISO
- Pi4k2a (phosphatidylinositol 4-kinase type 2 alpha): is active in, IDA (part of glutamatergic synapse; part of hippocampal formation) PMID:21998198
- Ppfia3 (protein tyrosine phosphatase, receptor type, f polypeptide (PTPRF), interacting protein (liprin), alpha 3): is active in, IDA (part of glutamatergic synapse; part of hippocampal formation) PMID:29439199; IBA
- Rab3a (RAB3A, member RAS oncogene family): located in, IDA PMID:18448650
- Rock2 (Rho-associated coiled-coil containing protein kinase 2): is active in, IDA (part of neuromuscular junction) PMID:22986902; IDA (part of cerebellum) PMID:22986902
- Shank2 (SH3 and multiple ankyrin repeat domains 2): located in, ISO PMID:21119615
- Slc17a7 (solute carrier family 17 (sodium-dependent inorganic phosphate cotransporter), member 7): located in, IDA PMID:18986540
- Slc32a1 (solute carrier family 32 (GABA vesicular transporter), member 1): located in, IDA PMID:23258346
- Sv2a (synaptic vesicle glycoprotein 2a): is active in, IDA PMID:21664258 | located in, IDA PMID:24035762; ISO
- Syn1 (synapsin I): located in, IDA (part of neuron) PMID:16621800; IEA; ISO PMID:21119615
- Syp (synaptophysin): is active in, IDA PMID:21664258; IBA | located in, ISO PMID:17310244
- Tprg1l (transformation related protein 63 regulated 1 like): located in, ISS; IEA; ISO
- Trappc4 (trafficking protein particle complex 4): is active in, IDA (part of cerebral cortex) PMID:11018053
- Trio (triple functional domain (PTPRF interacting)): is active in, IEA; ISO
- Unc13a (unc-13 homolog A): is active in, IDA (part of calyx of Held) PMID:23658173 | located in, IC (part of hippocampal neuron) PMID:11832228; IDA (part of glutamatergic synapse; part of medial nucleus of trapezoid body; part of calyx of Held) PMID:23658173; IEA; ISO
- Unc13b (unc-13 homolog B): located in, IC (part of hippocampal neuron) PMID:11832228; IDA (part of ribbon synapse) PMID:22674279; IEA
- Vps11 (VPS11, CORVET/HOPS core subunit): is active in, IDA (part of cerebellum) PMID:17027648
- Zzef1 (zinc finger, ZZ-type with EF hand domain 1): located in, IDA (part of neuron; part of hippocampus) PMID:25709106

Genes annotated directly: is active in, ISO (4):
C1qbp, Cntnap1, Map1a, Phb2

Genes annotated directly: is active in, ISO; IEA (4):
- Ehd1 (EH-domain containing 1)
- Flot1 (flotillin 1)
- Snap47 (synaptosomal-associated protein, 47)
- Syt1 (synaptotagmin I)

Genes annotated directly: located in, ISO (4):
Git1, Grip1, Ntrk2, Grm7

Genes annotated directly: is active in, IBA (5):
Ppfia2, Ppfibp1, Pnisr, Ppfibp2, Ppfia4

Further genes annotated to more specific terms (87):
Gria3 Cacna1d Stxbp1 Gria2 Grin2d Adra2a Tenm3 Nrg1 Nrxn2 Rims2 Lrfn3 Cplx3 Grm4 Ntm Kctd8 Gabrb1 Kcnma1 Itga3 Stx1b Iqsec2 Stx19 Cdh10 Cacna2d3 Apba1 Cacna1h
Ntng1 P2rx1 Celsr3 Rims1 Gucy1b1 Napa Flot2 Snap91 Stx11 Napb Afdn Gpm6a Scn8a Nr3c2 Osbpl2 Vdac1 Ctbp1 P2ry4 Stx1a Gabra3 Ctnnd1 Nrxn1 Nectin1 Nptn P2ry1
Gabrb2 Nrxn3 Ctbp2 P2rx2 Atp2b1 Ryk Cacna2d2 Rimbp2 Phb1 Canx Otof Pick1 Cacna2d1 Grin3b Gria4 Gria1 Cntnap2 Syt11 Grm8 Ntng2 Hcn1 Gabra2 Cacna1a Lpar2 Grin2b
Kcnj8 P2ry2 Stx2 Ctnnb1 Atp2b4 Kctd12b Ctnna2 Grin1 Atp2b2 Rims3 Kctd12 Kctd16

GO term: presynaptic active zone
A specialized region of the plasma membrane and cell cortex of a presynaptic neuron; encompasses a region of the plasma membrane where synaptic vesicles dock and fuse, and a specialized cortical cytoskeletal matrix.
Identifier: GO:0048786
Synonyms: pre-synaptic active zone; presynaptic specialization
Parent terms: is a cellular anatomical structure; part of presynapse
Child terms with annotated genes: presynaptic active zone membrane (76); presynaptic active zone cytoplasmic component (20)
